# exocrine cell

Organism: Danio rerio
Source: ZFIN single-gene phenotypes, by affected structure or process
Aspect: zebrafish anatomy

A cell of an exocrine gland, i.e. a gland that discharges its secretion via a duct.

Genes whose perturbation gives this phenotype (2):
- polr3b (polymerase (RNA) III (DNA directed) polypeptide B): (undifferentiated) polr3b<m74/m74> (AB) ZDB-PUB-970210-28
- ptf1a (pancreas associated transcription factor 1a): (absent) ptf1a<s922/s922>; gz15Tg ZDB-PUB-081007-1

Identifier: ZFA:0009092
Synonyms: exocrine cells
Parent terms: is a cell
